xylulokinase activity (GO:0004856)
Homo sapiens, miEAA, GO Annotations indirect mature

microRNAs (4):
hsa-miR-889-3p, hsa-miR-183-3p, hsa-miR-8081, hsa-miR-4452
